xylem and phloem pattern formation
Arabidopsis thaliana, Gene Ontology annotations

The regionalization process that gives rise to the patterning of the conducting tissues. An example of this process is found in Arabidopsis thaliana.

Identifier: GO:0010051
Synonyms: vascular tissue pattern formation
Parent terms: is a regionalization
Child terms with annotated genes: stem vascular tissue pattern formation (6); leaf vascular tissue pattern formation (30); cotyledon vascular tissue pattern formation (19); petal vascular tissue pattern formation (1); sepal vascular tissue pattern formation (1)
Aspect: biological process
Evidence codes: IBA biological aspect of ancestor; IGI genetic interaction; IMP mutant phenotype

Genes annotated directly (28):
- AT3G14170 (hypothetical protein (DUF936)): acts upstream of or within, IGI with AT1G08760 PMID:29133465
- AT3G15380 (Plasma-membrane choline transporter family protein): acts upstream of or within, IMP PMID:25008948
- AT4G25320 (AT hook motif DNA-binding family protein): involved in, IMP PMID:23335615; IBA
- AT5G51590 (AT hook motif DNA-binding family protein): involved in, IMP PMID:23335615; IBA
- BRL2 (BRI1-like 2): acts upstream of or within, IMP PMID:12417696
- CAND1 (cullin-associated and neddylation dissociated): acts upstream of or within, IMP PMID:16943276
- CVP2 (DNAse I-like superfamily protein): acts upstream of or within, IMP PMID:10559439
- DL1 (dynamin-like protein): acts upstream of or within, IMP PMID:15923323
- EMB3011 (RNA helicase family protein): acts upstream of or within, IMP PMID:25384462
- IAA12 (AUX/IAA transcriptional regulator family protein): acts upstream of or within, IMP PMID:18258861
- IRX14 (Nucleotide-diphospho-sugar transferases superfamily protein): acts upstream of or within, IMP PMID:17944810
- KAN (Homeodomain-like superfamily protein): acts upstream of or within, IMP PMID:14561401
- KNAT1 (homeobox knotted-like protein): acts upstream of or within, IMP PMID:16038894
- MAP70-1 (microtubule-associated proteins 70-1): acts upstream of or within, IMP PMID:20399097
- MAP70-5 (microtubule-associated proteins 70-5): acts upstream of or within, IMP PMID:20399097
- MKK2 (MAP kinase kinase 2): acts upstream of or within, IMP PMID:25064848
- MP (Transcriptional factor B3 family protein / auxin-responsive factor AUX/IAA-like protein): acts upstream of or within, IMP PMID:8904808
- MPK10 (MAP kinase 10): acts upstream of or within, IMP PMID:25064848
- PARVUS (Nucleotide-diphospho-sugar transferases superfamily protein): acts upstream of or within, IMP PMID:17944810
- PIN1 (Auxin efflux carrier family protein): acts upstream of or within, IMP PMID:16943276
- PLS (polari): acts upstream of or within, IMP PMID:12172017
- REV (Homeobox-leucine zipper family protein / lipid-binding START domain-containing protein): acts upstream of or within, IMP PMID:10318683; IMP PMID:14561401
- RPL (POX (plant homeobox) family protein): acts upstream of or within, IMP PMID:12897247
- SFC (ARF GTPase-activating protein): acts upstream of or within, IMP PMID:12925595; IMP PMID:15923323
- SMT2 (sterol methyltransferase 2): acts upstream of or within, IMP PMID:12215504
- TPL (Transducin family protein / WD-40 repeat family protein): acts upstream of or within, IGI with IAA12 PMID:18258861
- VEP1 (NAD(P)-binding Rossmann-fold superfamily protein): acts upstream of or within, IMP PMID:11917087
- XIP1 (Leucine-rich repeat transmembrane protein kinase family protein): acts upstream of or within, IMP PMID:21853254

Further genes annotated to more specific terms (41):
- ABCG11 (white-brown complex-like protein)
- ABCG14 (ATP-binding cassette 14)
- ABCG9 (ABC-2 type transporter family protein)
- AGO1 (Stabilizer of iron transporter SufD / Polynucleotidyl transferase)
- AMP1 (Peptidase M28 family protein)
- AT2G32280 (GPI inositol-deacylase C, putative (DUF1218))
- AT3G22810 (auxin canalization protein (DUF828))
- AT4G02030 (Vps51/Vps67 family (components of vesicular transport) protein)
- AT5G19730 (Pectin lyase-like superfamily protein)
- AT5G22720 (F-box/FBD/LRR protein)
- AT5G43870 (auxin canalization protein (DUF828))
- AT5G47440 (auxin canalization protein (DUF828))
- COV1 (CONTINUOUS VASCULAR RING protein (DUF502))
- CVL1 (CVP2 like 1)
- CYP71 (cyclophilin71)
- DOT1 (Glycine-rich protein family)
- DOT2 (SART-1 family)
- DOT3 (Phototropic-responsive NPH3 family protein)
- DOT4 (Pentatricopeptide repeat (PPR) superfamily protein)
- DOT5 (C2H2-like zinc finger protein)
- FKD1 (FORKED 1)
- HEN1 (double-stranded RNA binding protein-related / DsRBD protein-like protein)
- HYL1 (dsRNA-binding domain-like superfamily protein)
- IAA20 (indole-3-acetic acid inducible 20)
- LAX2 (uncharacterized protein)
- LCR (Galactose oxidase/kelch repeat superfamily protein)
- LCV1 (uncharacterized protein)
- LCV2 (uncharacterized protein)
- NOV (Histidine kinase-, DNA gyrase B-, and HSP90-like ATPase family protein)
- NUC-L1 (nucleolin like 1)
- OPS (LOW protein: UPF0503-like protein, putative (DUF740))
- PCN (Transducin family protein / WD-40 repeat family protein)
- SUB (Leucine-rich repeat protein kinase family protein)
- TAA1 (uncharacterized protein)
- TAR1 (tryptophan aminotransferase related 1)
- TAR2 (tryptophan aminotransferase related 2)
- TRN1
- TRN2 (Tetraspanin family protein)
- TTL3 (tetratricopetide-repeat thioredoxin-like 3)
- VIK (VH1-interacting kinase)
- ZPR3 (binding protein)
